G-402
Homo sapiens, Enrichr library DepMap WG CRISPR Screens Broad CellLines 2019

Set type: genes whose CRISPR knockout reduces the fitness of a cancer cell line
Resource: https://depmap.org/

Genes (386):
ABCG1, ABT1, ACHE, ACR, ACSF2, ACTN1, ACTR5, ADCY3, ADNP, AHCYL1, ALG6, AMD1, ANKRD11, ANKRD17, APLP1, ARHGEF7, ASF1A, ATIC, ATP2B4, ATP5MG, ATP5PB, ATP5PF, ATP6V0D1, ATRN, AUNIP,
B3GNT4, BCAN, BCL2L2, BET1, BICDL2, BIRC2, BLTP2, BOLA2, BRD2, BRD8, BRIP1, BRMS1, BTF3, BTG1, C12orf56, C16orf86, C19orf25, C3orf38, CACNA1G, CAD, CAPN11, CBLN1, CCDC106, CCDC107, CCDC137,
CCDC144A, CCDC144NL, CCS, CDC25A, CDK4, CDRT15P3, CDS2, CELF1, CENPP, CEP135, CEP152, CEPT1, CERCAM, CHAMP1, CHTF18, CIMIP2A, CIP2A, CLPS, CNP, CNTNAP1, COA6, COCH, COMMD5, COP1, COPS9,
COQ7, COX11, COX18, COXFA4, CPAMD8, CPAP, CS, CSNK2A1, CSNK2A3, CTDNEP1, CTU1, CYB5B, CYB5R4, DCAF4, DCAF5, DCPS, DDA1, DDN, DDX39B, DET1, DHFR2, DIAPH3, DIDO1, DLG5, DMKN,
DNAJB1, DNAJC21, DNM1, DNTTIP1, DOCK7, DPH1, DPH5, DPPA2, DPPA5, DROSHA, DSCC1, DTX2, EAF1, EFR3A, ELMO2, ELOF1, EPC2, ERP44, ESRRA, EVA1C, EXT2, FAAP100, FAAP20, FAAP24, FAM219A,
FANCA, FANCC, FANCE, FANCF, FANCM, FBXW12, FCGR1BP, FDX1, FEM1A, FGFR1, FGFR1OP2, FLII, FOSL2, FPGS, FRG1, FRG2C, FSAF1, GAD1, GCSH, GGT1, GLI1, GLRX3, GOLGA8M, GOLGA8N, GON4L,
GPC2, GPHRA, H2AC12, HAO2, HERC2, HNRNPA0, HOMER3, IFNLR1, IGSF3, IMPDH1, IPPK, ITGAV, ITGB5, ITPK1, KBTBD6, KDF1, KIDINS220, KIF20A, KLF16, KMT2D, KNTC1, KPNA6, KRT17, KRTCAP2, LAMTOR1,
LIAS, LIG1, LIG3, LIMS1, LINC02875, LST1, MAEA, MAP2K3, MAPK14, MAPKAP1, MARCHF5, MAST3, MCRS1, MDM2, MDM4, MEAK7, MEN1, MGRN1, MIB1, MICOS13, MIMS1, MINDY2, MPLKIP, MRPL37, MRPS28,
MSRB1, MTG1, MUS81, MYL9, MZF1, NAA30, NCOA4, NDUFA13, NDUFA9, NDUFB7, NDUFS1, NDUFS8, NEK6, NMNAT1, NSMCE4A, NUFIP1, NUP50, NXT1, OGFOD1, OR4N2, OR7G1, OR7G2, OVGP1, PA2G4, PACS2,
PAICS, PAK2, PALB2, PAQR6, PARD6B, PCNX3, PDCL, PIGO, PIGS, PIK3R2, PLA2G4D, PLAAT5, PLEKHG6, POC1A, POLE3, POLG, PPM1D, PPM1G, PPME1, PPP1R14B, PRAMEF5, PRDX1, PRKCZ, PROCA1, PRP4K,
PSPC1, PTMA, PTPN1, PXN, QRICH1, RAB7A, RABL2A, RABL2B, RASL10A, RBM34, REEP1, RER1, RFFL, RFK, RFPL4A, RFWD3, RHOA, RIC8A, RIF1, RITA1, RMI2, RMND5A, RNASEH2A, RND1, RNF115,
RPIA, RPL13A, RPL22L1, RPP25L, RPS27L, RPUSD3, RRAGA, RRAGC, RTBDN, RTKN, S1PR3, SACK1E, SAMD4A, SAMD4B, SCARF2, SEPHS1, SERF2, SGPP1, SH3BGRL3, SH3GL1, SIVA1, SLBP, SLC1A5, SLC25A19, SLC25A28,
SLC25A48, SLC35D1, SLC35G6, SLC39A10, SLC4A5, SLMAP, SLX9, SMARCA4, SNAP29, SNRPB2, SOX9, SP1, SP2, SRD5A3, SREK1, SSB, STAG1, STK40, STN1, STRA13, SUCO, SYNCRIP, TAF12, TAF4, TAF6L,
TEF, TEKT2, TEPSIN, TIGD1, TIPARP, TIPRL, TM2D2, TMEM127, TMEM240, TMEM82, TPM2, TRAPPC6A, TRIM37, TRIT1, TRMT10C, TRMT61A, TSC22D2, TUBB4A, TUBD1, TVP23C, UBE2J2, UBE2K, UBE2O, UBIAD1, UCN,
UMPS, UPF3A, USE1, USH1G, USP19, UXS1, VCL, VCPIP1, VDAC1, VPS16, VPS37C, VPS45, VPS4A, VPS9D1, VTA1, WASHC3, WDR48, WDR88, WWTR1, XPR1, XRCC1, YPEL1, YWHAZ, ZBTB7A, ZC3H10,
ZC3H11A, ZC3H3, ZDHHC22, ZFP36L1, ZFR, ZMYM4, ZNF133, ZNF24, ZNF75A, ZNHIT1, ZSWIM7
